Organism: Homo sapiens
Source: ENCORI (starBase), predicted sites supported by Argonaute CLIP-seq

Targets (907):
AAK1, ABCC5, ABHD2, ABHD6, ABL2, AC008481.3, AC019117.1, AC026464.6, AC093884.1, ACAT2, ACP1, ACTMAP, ACTR1A, ADAM23, ADCY9, ADGRL2, ADI1, ADIPOR2, ADM2, ADPGK, AFAP1, AGO1, AGPS, AHNAK2, AHR,
AKAP1, AKAP11, AKAP12, AKR1B1, AL096711.2, ALB, ALDH3B2, ALPK3, ALPL, AMD1, ANKH, ANKRD13A, ANKRD52, ANP32A, AP1S3, APC, APCDD1, APH1A, API5, APMAP, APOLD1, AQP4, ARHGAP35, ARHGEF37, ARID1A,
ARL10, ARL15, ARL6IP5, ARL8B, ARPP19, ARRDC3, ASAH1, ASAP1, ASF1A, ASH1L, ASXL2, ATAD2, ATM, ATP11B, ATP1A1, ATP1A2, ATP2B1, ATP6V0E1, ATRN, AXL, B4GALT1, B4GALT5, BAALC, BACE2, BAIAP2L1,
BAP1, BCAT1, BCL2L11, BCL7A, BCL9L, BEND6, BHMT2, BLCAP, BLOC1S5-TXNDC5, BLTP1, BMP2K, BMP6, BNIP2, BNIP3L, BPTF, BRPF3, BRWD3, BTBD1, BTBD3, BTG1, BTG2, BZW1, CAB39, CALD1, CALM1,
CALU, CAMK2B, CAMSAP2, CAMTA1, CANT1, CANX, CAP1, CAPN15, CARD8, CASP2, CAV1, CAVIN1, CAVIN2, CBR4, CBX2, CCDC120, CCDC142, CCDC186, CCNY, CCP110, CD151, CD2AP, CD59, CD69, CD74,
CDC27, CDC42SE1, CDCA7L, CDCP1, CDK14, CDK19, CDK2AP1, CELSR2, CEP170, CEP192, CEP350, CGNL1, CHAC1, CHCHD10, CHD9, CHPT1, CHST2, CIAO1, CKAP2L, CKM, CLASP1, CLCC1, CLCN3, CLCN4, CLDN5,
CLK1, CLMP, CLTC, CMIP, CNDP2, CNOT6L, CNP, COA4, COG8, COL12A1, COL5A2, COL6A1, COL6A2, COPB1, COPS7B, CPE, CPEB3, CPNE3, CPNE8, CREB3L2, CREBBP, CRIP2, CRTC3, CRYBG1, CS,
CSNK1E, CSRP1, CSTPP1, CTDSP2, CTIF, CTSB, CUL4B, CXADR, CYB5B, CYRIA, DAAM1, DARS1, DCAF16, DCBLD2, DDI2, DDIT4, DDR2, DDX47, DDX5, DDX55, DEGS1, DENND5B, DENND6A, DERL1, DHX30,
DIAPH2, DMWD, DNAJA2, DNAJC13, DNM1L, DOCK4, DOLPP1, DPAGT1, DPH3, DPP3, DPYSL2, DSP, DST, DSTYK, DTD2, DUSP1, DYNC1LI2, DYNLL2, DYRK2, E2F3, E2F7, EDC3, EEF2K, EFNA1, EGLN3,
EI24, EIF2AK1, EIF2AK4, EIF2S2, EIF3E, ELAVL3, ELL2, ELMO2, ENC1, ENPP6, ENSA, EP300, EP400, EPB41L5, EPG5, ERBB3, ERCC3, ERCC6, ERG28, ESR1, EVI5, EXOC8, EXOSC2, EXT1, FADS1,
FAM199X, FAM217B, FAR1, FASN, FBXL12, FBXO17, FBXO28, FBXW2, FEM1A, FGD6, FKBP14, FLCN, FN3KRP, FNBP1L, FOXJ3, FOXK2, FOXO3, FOXP1, FOXP4, FRMD4B, FRMD6, FRYL, FSTL1, FUNDC2, FUT9,
FXN, FZD5, FZD6, FZR1, G3BP2, G6PC3, GABARAPL1, GALNT17, GALNT7, GAS7, GATA6, GATAD1, GATAD2A, GDAP1, GDE1, GDF11, GFOD1, GFPT1, GGA2, GINM1, GIT1, GLI3, GLS, GLUL, GMFB,
GNA13, GNAI3, GNAO1, GNL3L, GNS, GOLGA1, GPR155, GPR63, GPRC5B, GRB2, GRHL2, GSTM3, GXYLT1, H2AC17, H4C14, HACD3, HADHA, HASPIN, HECTD3, HGSNAT, HILPDA, HIP1, HIPK3, HMGA2, HMGCR,
HNRNPA2B1, HNRNPDL, HRC, HSDL1, HSF1, HSPA12A, HSPB6, HSPH1, HTT, HYOU1, IDH2, IDI1, IER3IP1, IFNAR1, IGF1R, IGF2BP1, IGF2BP3, IGFBP3, IGFBP5, IGFBP7, IGSF3, IP6K2, IPO5, IQCB1, IQGAP1,
IRF2BP2, IRF4, IRGQ, IRS2, ITGA3, ITGA6, ITGB8, ITPKB, ITPRID2, ITPRIPL2, JMJD1C, JPT2, KALRN, KANK1, KANK2, KATNAL1, KATNBL1, KCNJ2, KCTD20, KCTD9, KDM5A, KHDC4, KIAA0408, KIAA0753, KIF11,
KIF13A, KIF1B, KIF21A, KIF5B, KLB, KLF6, KLHL28, KLHL42, KNOP1, KPNA6, KRABD4, KRIT1, KRT7, KXD1, LAMTOR4, LARP4B, LCLAT1, LEMD3, LEPROTL1, LETMD1, LIFR, LIMCH1, LIPG, LMNB2, LNPK,
LONP2, LPP, LRP10, LRRC8B, LSG1, LTAP1, LYRM1, MAFK, MAGT1, MAP1B, MAP2, MAP2K3, MAP2K4, MAP2K7, MAP3K3, MAP4K3, MAP9, MAPK10, MARCHF5, MARCHF6, MARCHF7, MARVELD2, MBNL1, MCC, MDM2,
MDN1, MECOM, MED28, MED6, MEF2A, MEF2D, MEGF9, METAP2, METTL8, MFGE8, MFN2, MGAT4A, MIA-RAB4B, MID1, MIDEAS, MIGA1, MINDY2, MLEC, MLXIP, MMP1, MNT, MON1B, MRFAP1L1, MROH1, MRPL19,
MRPL27, MRPS25, MSI2, MSL2, MSN, MSRB3, MTA3, MTAP, MTCH1, MTR, MUL1, MXRA7, MYOF, MYRF, MYT1L, N4BP1, N4BP2L1, NAAA, NACC2, NADK, NAP1L1, NAV1, NAV2, NBR1, NCAM1,
NCBP2, NCEH1, NCK1, NCOA4, NCR3LG1, NDRG1, NDUFA5, NEBL, NEDD4, NFYA, NIPA1, NKX3-1, NLN, NNT, NOB1, NOL4L, NOTCH2, NOVA1, NPIPB3, NPIPB5, NR1D2, NR2F2, NR3C1, NR4A3, NRBF2,
NRBP2, NRCAM, NRG3, NRROS, NSD3, NSG2, NT5E, NTRK2, NUCB2, NUCLEOLIN, NUDCD1, NUP205, NUP58, ORMDL3, OSGEP, OSGIN2, OTUD4, P3H4, PAFAH1B2, PAFAH1B3, PAG1, PAH, PAICS, PANX1, PAQR3,
PAWR, PCDH1, PCDHA1, PCDHA10, PCDHA11, PCDHA12, PCDHA13, PCDHA2, PCDHA3, PCDHA4, PCDHA5, PCDHA6, PCDHA7, PCDHA8, PCDHA9, PCDHAC1, PCDHAC2, PCDHGA1, PCDHGA10, PCDHGA11, PCDHGA12, PCDHGA2, PCDHGA3, PCDHGA4, PCDHGA5,
PCDHGA6, PCDHGA7, PCDHGA8, PCDHGA9, PCDHGB1, PCDHGB2, PCDHGB3, PCDHGB4, PCDHGB5, PCDHGB6, PCDHGB7, PCDHGC3, PCDHGC4, PCDHGC5, PCNP, PDCD10, PDCD1LG2, PDE4B, PDE7A, PDF, PDHB, PDK4, PEAK1, PHACTR4, PHF10,
PHF20, PHLDA1, PICALM, PIGM, PIM1, PINK1, PIP4K2A, PIP5K1C, PISD, PLAGL2, PLD1, PLEKHA6, PLEKHB1, PLOD3, PLS3, PNP, PODXL, POGK, POLR1F, PPA2, PPAT, PPIL2, PPP1R12A, PPP2R5D, PPP3CA,
PPP3R1, PRDM2, PRDX1, PREPL, PRKAA1, PRKCA, PRKDC, PRP4K, PRXL2A, PSD3, PSMD10, PSME3, PSME4, PSMF1, PTBP3, PTGR3, PTPN2, PTPRB, PTPRE, PTPRF, PTPRZ1, PUDP, PXDN, PYGO2, QKI,
QNG1, RAB18, RAB1A, RAB3B, RAB3C, RAB3GAP2, RAB4B, RAB5B, RALGAPB, RALGDS, RAP1A, RAP2A, RAPGEF2, RAPGEF5, RARA, RARS1, RASAL2, RASSF8, RBBP9, RBM12B, RBM15B, RBM17, RBM26, RBM39, RBM47,
RBM6, RBPMS, RC3H1, RCAN1, RDH11, REEP3, REEP5, RELL1, RET, REV3L, RFK, RFX6, RGS5, RHOBTB3, RHOU, RMDN3, RMND5A, RNF141, RNF182, RPL23A, RPL7L1, RPS6KB1, RSBN1, RSPRY1, RUBCN,
RUFY2, RUSC1, RUVBL2, RYBP, SACS, SAMD4B, SAMD8, SC5D, SCARB2, SCD, SCG5, SCN2A, SCRN3, SDC4, SEC61A1, SEMA4B, SEMA7A, SENP5, SEPTIN11, SEPTIN2, SEPTIN8, SEPTIN9, SERINC1, SERPINE1, SESN3,
SFN, SGK1, SGTB, SH3BGRL2, SHANK2, SHC2, SHCBP1, SHMT2, SIN3A, SIPA1L1, SIRPA, SIX4, SLC12A6, SLC25A11, SLC25A13, SLC25A37, SLC25A39, SLC26A6, SLC30A7, SLC35A3, SLC35B4, SLC39A14, SLC39A9, SLC44A1, SLC4A3,
SLC5A3, SLC7A1, SLC7A11, SLC7A2, SLC7A8, SLCO5A1, SLF2, SLMAP, SMAD3, SMARCD1, SMARCD2, SMC6, SMCHD1, SMG1, SMG7, SMIM10, SMPD1, SMURF1, SMURF2, SNAPC3, SNX13, SOX9, SPAG5, SPAG9, SPARC,
SPARCL1, SPCS3, SPECC1L, SPSB1, SPTLC1, SPTLC3, SRF, SRPRB, SRSF11, SSH2, SSH3, STARD3, STARD4, STOM, STRN4, STT3B, SUDS3, SUPT16H, SUV39H2, SYBU, SYN2, SYNCRIP, SYNPR, SYNRG, SYT11,
TADA2B, TAF1D, TANC2, TANK, TAOK1, TBC1D2B, TBPL1, TCF4, TCP1, TEC, TENT4B, TENT5A, TET1, TFDP1, TFPI, THRB, THUMPD1, TIMM29, TIMM44, TIMP1, TIMP2, TINAGL1, TJP1, TLE5, TM4SF18,
TM9SF4, TMED5, TMED7, TMEM130, TMEM178B, TMEM192, TMEM47, TMF1, TMOD2, TMT1A, TMX4, TNFAIP1, TNIP1, TNRC6A, TNRC6B, TOB2, TOMM70, TOP2A, TOR3A, TP53I11, TPM1, TPP1, TRIB1, TRIM65, TRIP11,
TRIP13, TSPAN5, TSPYL4, TTBK2, TUB, TXNDC5, TXNRD1, TYW5, UAP1, UBA3, UBAC2, UBC, UBE2D1, UBE2D3, UBE2K, UBE2L3, UBE2N, UBE2Q1, UBL4A, UBN2, UBXN4, UCHL1, UNC13A, UNKL, USP32,
USP42, USP9X, VAMP3, VASP, VAV3, VCL, VEZT, VIM, VKORC1L1, VOPP1, VPS13C, VPS37B, VTA1, WASF3, WDR6, WDR82, WSB1, WSB2, XIAP, XRCC2, XRRA1, YAP1, YIPF4, YRDC, YY1AP1,
ZBTB4, ZC3HAV1, ZEB1, ZFP36L1, ZFP91, ZFR, ZFYVE26, ZIC5, ZKSCAN1, ZMIZ1, ZMYND8, ZNF12, ZNF280C, ZNF319, ZNF395, ZNF417, ZNF445, ZNF516, ZNF568, ZNF585A, ZNF618, ZNF644, ZNF655, ZNF704, ZNF714,
ZNF765, ZNF787, ZNF791, ZNF813, ZRANB1, ZSWIM1, ZZZ3

microRNA: hsa-miR-431-5p
